Organism: Homo sapiens
Source: Harmonizome dataset HMDB Metabolites of Enzymes
Set type: metabolite
Association: protein-metabolite associations by manual literature curation
Measurement: association by literature curation

Genes (34):
- PNLIP (pancreatic lipase)
- DGAT2 (diacylglycerol O-acyltransferase 2)
- DGAT1 (diacylglycerol O-acyltransferase 1)
- APOA5 (apolipoprotein A5)
- PNLIPRP2 (pancreatic lipase related protein 2 (gene/pseudogene))
- APOB (apolipoprotein B)
- APOC3 (apolipoprotein C3)
- MOGAT1 (monoacylglycerol O-acyltransferase 1)
- CPT1A (carnitine palmitoyltransferase 1A)
- LIPE (lipase E, hormone sensitive type)
- CD36 (CD36 molecule (CD36 blood group))
- PNPLA4 (patatin like domain 4, phospholipase and triacylglycerol lipase)
- CEL (carboxyl ester lipase)
- P4HB (prolyl 4-hydroxylase subunit beta)
- LIPA (lipase A, lysosomal acid type)
- MOGAT3 (monoacylglycerol O-acyltransferase 3)
- MGLL (monoglyceride lipase)
- PLB1 (phospholipase B1)
- CPT2 (carnitine palmitoyltransferase 2)
- LIPG (lipase G, endothelial type)
- MOGAT2 (monoacylglycerol O-acyltransferase 2)
- PNLIPRP1 (pancreatic lipase related protein 1)
- PNPLA3 (patatin like domain 3, 1-acylglycerol-3-phosphate O-acyltransferase)
- APOE (apolipoprotein E)
- MTTP (microsomal triglyceride transfer protein)
- LIPC (lipase C, hepatic type)
- LIPF (lipase F, gastric type)
- CETP (cholesteryl ester transfer protein)
- CPT1B (carnitine palmitoyltransferase 1B)
- APOA1 (apolipoprotein A1)
- LPL (lipoprotein lipase)
- APOA4 (apolipoprotein A4)
- SLC27A1 (solute carrier family 27 member 1)
- CES1 (carboxylesterase 1)

Set: TG(20:0/18:2(9Z,12Z)/18:3(9Z,12Z,15Z))
Link: http://www.hmdb.ca/metabolites/HMDB45886
